# collecting duct

Organism: Danio rerio
Source: Alliance of Genome Resources curated wild-type expression
Aspect: zebrafish anatomy

Renal duct that collects the output from renal tubules.

Genes expressed here (1):
- f11r.1 (F11 receptor, tandem duplicate 1): (Adult, immunohistochemistry) PMID:37123221

Identifier: ZFA:0005294
Parent terms: is a renal duct
